Organism: Homo sapiens
Source: Harmonizome dataset GO Biological Process Annotations 2025
Set type: biological process
Association: gene-biological process associations from curated gene annotations
Measurement: association by literature curation

Genes (15):
- AGK (acylglycerol kinase)
- GBA1 (glucosylceramidase beta 1)
- SPTSSA (serine palmitoyltransferase small subunit A)
- SPTLC1 (serine palmitoyltransferase long chain base subunit 1)
- ABCA2 (ATP binding cassette subfamily A member 2)
- ACER2 (alkaline ceramidase 2)
- ACER3 (alkaline ceramidase 3)
- SPHK1 (sphingosine kinase 1)
- SPTLC2 (serine palmitoyltransferase long chain base subunit 2)
- SPTSSB (serine palmitoyltransferase small subunit B)
- ASAH1 (N-acylsphingosine amidohydrolase 1)
- ACER1 (alkaline ceramidase 1)
- ASAH2 (N-acylsphingosine amidohydrolase 2)
- SPHK2 (sphingosine kinase 2)
- SPTLC3 (serine palmitoyltransferase long chain base subunit 3)

Set: sphingosine biosynthetic process
The chemical reactions and pathways resulting in the formation of sphingosine (sphing-4-enine), trans-D-erytho-2-amino-octadec-4-ene-1,3-diol, a long chain amino diol sphingoid base that occurs in most sphingolipids in animal tissues. (Gene Ontology, GO_0046512)
Link: http://amigo.geneontology.org/amigo/term/GO:0046512
